5-Nitroso-8-quinolinol
Homo sapiens, DSigDB

Evidence: PubChem bioassay activity

Targets (16):
- SIX1 (SIX homeobox 1)
- TACC3 (transforming acidic coiled-coil containing protein 3): AC50_uM 13.55 uM
- BAZ2B (bromodomain adjacent to zinc finger domain 2B): Potency 22.3872 uM
- JAK2 (Janus kinase 2)
- GSTO1 (glutathione S-transferase omega 1)
- IL1B (interleukin 1 beta)
- TDP1 (tyrosyl-DNA phosphodiesterase 1): Potency 0.5805 uM; Potency 0.92 uM
- IDH1 (isocitrate dehydrogenase (NADP(+)) 1): Potency 11.5821 uM
- ATXN2 (ataxin 2): Potency 15.8489 uM
- NR2F2 (nuclear receptor subfamily 2 group F member 2)
- HCRTR1 (hypocretin receptor 1)
- NSD2 (nuclear receptor binding SET domain protein 2)
- CFTR (CF transmembrane conductance regulator): AC50_uM 3.57 uM
- ARNT (aryl hydrocarbon receptor nuclear translocator): AC50_uM 13.55 uM
- XBP1 (X-box binding protein 1): Absolute IC50 (XBP1) 5.08 uM
- GAPDH (glyceraldehyde-3-phosphate dehydrogenase)
